mmu-miR-875-5p
Mus musculus, Enrichr library miRTarBase 2017

Set type: experimentally supported targets of a microRNA
Resource: http://mirtarbase.mbc.nctu.edu.tw/

Genes (20):
- C15ORF59
- C2cd3 (C2 calcium-dependent domain containing 3)
- Capza1 (capping actin protein of muscle Z-line subunit alpha 1)
- Ddx17 (DEAD box helicase 17)
- Fign (fidgetin)
- Gfod1 (glucose-fructose oxidoreductase domain containing 1)
- Golt1a (golgi transport 1A)
- Mfsd2b (MFSD2 lysolipid transporter B, sphingolipid)
- Nhlrc2 (NHL repeat containing 2)
- Nufip2 (nuclear FMR1 interacting protein 2)
- Prdx3 (peroxiredoxin 3)
- Prkaa1 (protein kinase, AMP-activated, alpha 1 catalytic subunit)
- Rbms3 (RNA binding motif, single stranded interacting protein)
- Rwdd4a (RWD domain containing 4A)
- Satb2 (special AT-rich sequence binding protein 2)
- Septin9 (septin 9)
- Slc15a2 (solute carrier family 15 (H+/peptide transporter), member 2)
- Stat1 (signal transducer and activator of transcription 1)
- Synj2bp (synaptojanin 2 binding protein)
- Zcchc8 (zinc finger, CCHC domain containing 8)
